reuniens nucleus, main part
Mus musculus, Enrichr library Allen Brain Atlas

Set type: genes expressed above or below the brain average in a brain structure
Resource: http://www.brain-map.org/

Up-regulated or higher (301):
Tnnt1, Adamts12, Camk2d, Fam20c, Sfr1, Prkcd, Zic1, Slc13a1, Slc29a1, Plekhg1, Itga8, Prkg2, Oxr1, Cbln4, Necab1, Dpysl3, Clec4g, Tmem41a, Tox3, Chrna4, Ptpn3, Esyt2, Slc33a2, Tsg101, Gabrg3,
Cr2, Rims2, Avp, Atp11b, Rbm6, Prkcg, Vav1, Prelid1, Rac2, Cyld, C1ORF54, Acsm5, Sox2, Zbtb10, Gpr153, Spock1, Ly96, Cntnap3, Chst10, Grm4, Cntn3, Neu4, Snx29, Galnt17, Pdp1,
Ctxn2, Nanos1, Ptp4a3, Pappa2, Cdh24, Itm2b, C14ORF39, Shisa9, Hrh3, Rab3c, Lrfn5, Tcf7l2, Maob, Arid5b, Grid2ip, Atl1, ZNF286A, Rdh14, Zfp804a, Cwh43, Spock3, C9ORF142, Mgat5b, Zfp639, Col15a1,
Slc24a3, Kcns2, Pglyrp3, Tecta, Socs6, Hemgn, Slc23a2, Clmn, Adra2b, Oxt, Atg4a, Lbx1, Lrrtm1, Vapb, C4ORF50, Oprm1, Deptor, Anapc7, Slitrk6, Cacng4, Rest, Pola1, Ucn3, Syt8, Dpysl5,
Gbx2, Rgs16, Calcr, Snupn, Sh3bgrl, Polk, Txndc5, Zfp423, Rai14, Agfg1, Klhdc8a, Tdrd7, Sh3d19, Ankrd34c, Arhgap6, Ppp4r4, Osbpl3, Dync1li1, Adgra1, Cacnb2, Cdh8, Pigv, Rorb, Lef1, Mlst8,
Fbxo43, C9ORF135, Marco, Gnl3l, Plcxd2, Ap2m1, Tspan33, Snx33, Shisal1, Otp, Dlgap5, Atp10a, Slc5a9, Stmn2, Kcnip4, Ppp2r5d, Amigo2, Ddhd1, Tmem131, Zdhhc22, Clec1b, Alk, Rims3, Ralyl, Prkch,
Gap43, Nrxn1, Cacna1g, Ptpn4, Adgrg6, Cd3d, Shc1, Ybey, Snx6, Apoa5, ACSM2A, Egr4, Kcnc2, Th, Slc37a1, Ccndbp1, Ube2e3, Ankrd6, Ramp3, Creg1, Arhgap19, Cacna2d3, Slc17a8, Retreg1, Rab4a,
Frmpd2, Rora, Inpp5a, Flnb, Bsx, Avpi1, Stmn1, Sav1, Plcb4, Akr1e1, Ntng1, Ppp1r16a, Atf1, Slc13a2, Spag16, Atad5, Epha1, Cr1l, Gpc1, Acsl3, Adarb1, Evl, Sema6a, Trps1, Amigo3,
Tm4sf20, Hacd4, Timp3, Tmem47, Ociad2, Lrtm2, Gss, Mark4, Laptm5, Rcn1, Dpys, Spon1, Tekt5, Fgl1, Terf2, Gng2, Ccdc136, Stmn4, Fem1c, Fcgr2b, Calb2, Zfp462, Dkk2, Sema4g, Med12l,
Mrps28, Dstn, Vangl1, Gpr4, Fah, Atp6ap1, Xylt2, Fryl, Tmem8b, Osbpl1a, Mapt, Reps2, Plxdc2, Pou5f2, Tm9sf1, Stard6, Eif2s1, Tlcd2, Bloc1s1, Nxph1, Cdh2, Ctnnb1, Lrrc36, Cpne7, Zfp689,
Rgma, Zfp706, Igsf5, Ttll8, Gabbr2, Gabra3, Amotl1, Adgrl3, Erp44, Sub1, Cit, Srsf9, Npbwr1, Mapk15, Grm7, Cnn2, Lamp3, Chrnb2, Qpctl, Srgap1, Gtf2ird1, Grm1, Inpp4b, Agrn, Zmat4,
C1ORF95, Cep295nl, L1cam, Asb9, Rhoc, Gusb, Rreb1, Axin2, Rasl11a, Nkd1, Igfbp5, Calb1, Tox, Ilk, Clasp2, Tln2, Rbfox1, Zfp365, Sh3kbp1, Pmvk, Samd5, Epm2aip1, Gjc1, Ints8, Gabra4,
Tpd52l1

Down-regulated or lower (300):
Psmg2, Eif3k, Acy3, Zfp672, Cbfb, Itprip, Pcbd2, Thap12, Lefty1, Rsad2, Nup155, Mcts1, Rab34, Tbc1d12, Gnpda1, Cfap184, Slc12a4, Ikzf5, Rasl11b, Afdn, Ranbp3, Mrps6, Tnk2, Slc30a8, Angptl1,
Or1m1, Rptn, Ipp, Rnf144a, Pear1, Pskh1, Mfsd8, Trmt2b, Ulk4, Numa1, Tbx19, Samd4b, Sspn, Clec16a, Dlgap2, Myoc, Csrp3, Vav2, C8ORF58, Pkhd1, Selenok, SLC22A25, C2ORF76, Hormad2, Txnl4a,
Calr3, Oaz2, Omd, Manea, Rnf19b, Il12b, Slc16a1, Itih1, Cd226, B3gnt4, Gorab, Hltf, Rnf19a, Steap3, Gsdma, Dpagt1, Tfap2a, Spopl, Pfkfb4, C1ORF50, Herpud2, S100a14, Cd22, Prickle3, Vgll4,
Ppp1r14d, C11ORF86, C9ORF3, Slc7a6os, Asb12, Lck, Pgap6, Tas2r142-ps5, Mro, Slc6a15, Zc3hc1, Cdc45, Plscr5, Acsm3, Dmrt1, Erp27, Ciapin1, Kif17, Marchf10, Immp2l, Zbtb39, Slc46a1, Spata3, Rnf157, Psmd9,
Dio3, Arid4b, Def6, Phf6, Tsc22d2, Sv2c, Cdca3, L3mbtl4, Amdhd2, Prelid3a, Scube3, Septin6, Gcnt3, Phlda2, Clcnka, REN, Pggt1b, Pus10, Artn, Mblac2, Hao1, Mgat4c, Trim38, Cyp27b1, Ctsh,
CYP4A11, Acsm4, Pofut1, C1qbp, Snx17, Gphb5, Fbxo27, Rin3, Nr6a1, Mmp8, Foxred2, Tfdp2, Mmp2, Sertad3, Dchs1, Hyal2, Tbc1d22a, Tmem135, Spata21, ATP5J2-PTCD1, C2ORF69, Ano2, Pdcd1lg2, Ankle1, Tubal3,
LOC101928761, ZNF174, Crygd, Dscam, Dennd3, Loxl1, Slain2, Tpbg, Btbd16, Arhgap15, Gpr18, Itk, Ptafr, Igfn1, Taf7l, Gp9, C9ORF50, Dgkk, Zng1, Dydc1, Insc, Xkr6, Dtx3l, Atp10b, Zc3hav1l,
Acp1, Bri3, Tut4, Arl5b, Neto2, Gfra4, Naaladl1, Rab39a, Klb, Il33, Ppie, Lipf, Zik1, Depdc1a, Apobec2, Tnfsf4, Ube2d2a, Arl6ip6, Pex26, Psmd10, Slc7a14, Rap1gap2, Mybl2, Pdpn, Spata19,
Ippk, Kpna7, Krt76, Tmem60, Rnf139, Jakmip2, Rbpj, Sec16b, Hapln1, Gpatch3, Pram1, Tcaf2, Napsa, Adcy3, Pilrb1, Gstm5, Neil3, Nek3, Sigmar1, Tnni3k, Hmgcl, Guca2b, Arl14, Best2, Mrpl24,
Mamdc2, Ldhc, Rpf1, Ndufa3, Ptgr1, Gpr174, Mre11a, Lrrn4, Pyroxd1, Insm2, Slc25a21, Diaph1, Tmem101, Pla2g4b, Cntf, Saxo4, Babam2, Ttc9b, Coq10a, Zbtb49, Nlrp6, Hmox1, Tc2n, Fam78a, Krt1,
Vnn1, Zic3, Csrnp1, Asf1b, Stard8, Slc1a4, Ttn, Harbi1, Slfnl1, Wdr73, Kank4, Sgo1, Tmem140, Clvs2, Dhdh, Rab4b, Cd8a, Ripply2, Pigg, Batf2, Ccdc33, Ttc24, Mlec, Cd40lg, C2ORF80,
Dpm2, Alkbh5, Xpot, Jak1, Ttc23, Asgr1, Tomm40, Tmem45b, Slc4a7, Hspb1, Cyb5rl, Commd1, Zcwpw2, Fanca, Ypel5, Garin5b, Magea10, Pigc, Tab1, Ccdc182, Kif9, Stab2, Krt15, Erich6b, Washc4
